Organism: Drosophila melanogaster
Source: Gene Ontology annotations
Aspect: molecular function
Evidence codes: IBA biological aspect of ancestor; IDA direct assay; IMP mutant phenotype

Genes annotated directly (4):
- gammaTub23C (gamma-Tubulin at 23C): contributes to, IDA PMID:11134079
- Grip84 (Gamma-tubulin ring protein 84): contributes to, IDA PMID:11134079; IBA
- Grip91 (Gamma-tubulin ring protein 91): contributes to, IDA PMID:11134079; IBA
- Patronin (patronin): enables, IDA PMID:20946984; IMP PMID:26659188; IDA PMID:31284878; IBA

Genes annotated directly: contributes to, IBA (6):
Grip128 Grip163 Grip75 t-Grip128 t-Grip84 t-Grip91

GO term: microtubule minus-end binding
Binding to the minus end of a microtubule.
Identifier: GO:0051011
Parent terms: is a microtubule binding
